# Broad proximal phalanx of the hallux

Organism: Homo sapiens
Source: Human Phenotype Ontology gene annotations

Increased width of proximal phalanx of big toe.

Genes with this phenotype in their diseases (3):
- FGFR1 (fibroblast growth factor receptor 1): Jackson-Weiss syndrome (OMIM:123150, 2/6)
- HOXA13 (homeobox A13): hand-foot-genital syndrome (OMIM:140000, 1/1)
- FGFR2 (fibroblast growth factor receptor 2): Jackson-Weiss syndrome (OMIM:123150, 2/6)

Identifier: HP:0010086
Synonyms: Broad innermost bone of the big toe; Broad proximal phalanx of the big toe
Parent terms: is a Abnormal morphology of the proximal phalanx of the hallux; is a Broad hallux phalanx; is a Broad proximal phalanx of toe
